Organism: Homo sapiens
Source: MSigDB 2026.2.Hs, GO biological process

Members (41):
SOCS1, MIR15B, MAPKAP1, GSK3A, GRB10, AHSG, PTPN2, PID1, MSTN, NCK1, TNS2, MIR103A1, IL1B, TRIB3, KANK1, BLVRB, RBX1, PTPRE, PIP4K2C, INPP5K, GRB14, PRKCD, FBXW8, RPS6KB1, PIP4K2A,
PRKCZ, ENPP1, SLC27A4, PRKCB, IRS1, MIR1271, CUL7, UCN2, PRKAA1, PRKCQ, MTOR, APPL2, PIP4K2B, MIR195, MIR107, PTPN1

Gene set: GOBP_NEGATIVE_REGULATION_OF_CELLULAR_RESPONSE_TO_INSULIN_STIMULUS
negative regulation of cellular response to insulin stimulus
Exact source: GO:1900077
